# P31/FUJ

Organism: Homo sapiens
Source: Enrichr library DepMap WG CRISPR Screens Broad CellLines 2019
Set type: genes whose CRISPR knockout reduces the fitness of a cancer cell line
Resource: https://depmap.org/

Genes (366):
AAAS, ABCG1, ABHD17A, ABT1, ACACA, ACD, ACLY, ACTR5, ADAR, ADSS2, AK2, ALAS1, ALG12, ALG9, AMY2A, ANKRD11, ANKRD17, ANKS6, ANP32E, AP1G2, ARF6, ARHGEF5, ARID3A, ARL8B, ARMC6,
ARPC2, ATG2A, ATIC, ATMIN, ATP13A1, ATP1B3, ATP5F1A, ATP5PO, ATP6V0D1, BCL2, BOLA2, BRAF, BRIP1, BRMS1, BRPF1, BTF3, C16orf86, C19orf25, C1QTNF9, CAB39, CAD, CBFB, CCDC106, CCDC144NL, CCND2,
CCND3, CDC25B, CDS2, CEACAM6, CEBPA, CENPB, CEP55, CEP68, CEP97, CHCHD3, CHKA, CHTF18, CIT, CITED2, CLCC1, COA5, COQ5, COX19, CRAMP1, CS, CTAGE1, CTAGE9, CTBP2, CTC1, CTU1,
CXCL1, CXCL3, CYP4F11, DCPS, DDI2, DDN, DDRGK1, DLST, DMKN, DNAJB11, DPM1, DPM3, DPPA2, DPPA5, DROSHA, DSCC1, E2F8, EAPP, ECT2L, EFR3A, EGLN2, EIF3J, EIF4EBP2, ELOF1, ELOVL1,
ELP4, EP300, ERCC4, EXO1, EXOC6, FAAP24, FAM120A2P, FANCA, FANCF, FANCI, FANCL, FANCM, FBXO7, FBXW11, FCGR1BP, FECH, FH, FIG4, FLI1, FPGS, FRG1, GART, GET4, GFI1, GFPT1,
GJC3, GLRX3, GNB2, GNG5, GOLGA6L6, GPAT2, GPATCH1, GSTM4, GTF2I, GTF3C3, GZMH, H1-4, H2AC14, H2AC18, H2BC15, H2BC18, H2BC21, HCRTR1, HERC1, HMBS, HSD3B1, HSPA8, ICMT, IFNA13, IMPDH1,
IPMK, IPPK, IRF2BP2, ITPK1, IWS1, KAT7, KCNA10, KCTD5, KDELR1, KDM1A, KDSR, KHDC4, KIF18B, KLF7, KMT2A, KPNA6, KRTAP10-1, KRTAP10-9, KRTAP19-3, KRTAP21-1, KRTAP5-9, LCN10, LDB1, LIN52, LIN54,
LINC02875, LMO2, LSM10, LTB4R2, LUC7L2, LYL1, MACIR, MAPKAP1, MARCHF5, MCM10, MEAF6, MED13L, MED15, MED16, MED23, MED24, MED27, MED31, MICOS13, MINDY2, MLLT1, MOK, MRPL37, MRPL44, MRPL51,
MRPS2, MRPS28, MSL1, MT1G, MT2A, MTA2, MTERF4, MTRNR2L1, MTRNR2L6, MYB, MYCBP, MYDGF, MZF1, NAMPT, NANOG, NBPF15, NDUFS3, NFE2L1, NGLY1, NPIPA5, NPIPB6, NRAS, ODR4, OGDH, OGFOD1,
OPA1, OR1E2, OR2A1, OR4N2, OR4N4, PABIR1, PAICS, PCM1, PDCL, PDS5A, PF4, PFAS, PI4KB, PICALM, PIK3R5, PLEKHN1, PNISR, POLE3, POLE4, POTEC, PPCS, PPIAL4G, PRAMEF17, PRAMEF5, PREX1,
PRKAR1A, PRP4K, PSMD9, PSME2, PSMF1, PSPH, PTPN6, PTTG1, RAB18, RAB4A, RABGEF1, RAC2, RAC3, RAD1, RAF1, RAP2A, RBSN, RBX1, RC3H1, RCE1, RER1, RFC1, RFK, RHOA, RHOF,
RNF25, ROCK2, RREB1, SAMD4B, SAP130, SCYL1, SETD1B, SGPP1, SLC20A1, SLC25A19, SLC26A8, SLC39A10, SLC3A2, SLC4A5, SLC7A1, SLC9D1, SLX1A, SLX9, SMARCA5, SMARCAL1, SMARCD1, SMR3B, SMUG1, SP1, SPAST,
SPI1, SPTLC2, SPTSSA, SSB, STEAP3, STMN1, STN1, STRA13, STT3B, SYVN1, TAF12, TAF13, TAF1A, TAF6L, TEFM, TERF2IP, TFAP4, TGFBRAP1, TIPRL, TMEM167A, TMEM240, TMEM82, TP53BP1, TPK1, TPM4,
TREML2, TRIM49C, TRIP12, TRIT1, TRMT10C, TWF1, UBE2G2, UBE2T, UBQLN1, UFC1, UFSP2, ULK3, UMPS, UPF3A, UQCR10, UROS, UTP6, UXS1, VAC14, VCPIP1, VPS45, VPS72, VPS8, VTI1B, WAPL,
WASHC2C, WBP1L, WDR59, WDR83OS, YIPF5, YME1L1, YPEL1, ZBTB12, ZC3H3, ZEB2, ZFP36L2, ZNF174, ZNF24, ZNF335, ZNF33B, ZNF506
